# Epithelial cells, Gonad

Organism: Gallus gallus
Source: singleCellBase
Tissue: Gonad

Markers, PMID 32268081 (3):
- KRT18 (keratin 18)
- KRT7 (keratin 7)
- PITX2 (paired like homeodomain 2)

Papers: Insights into Gonadal Sex Differentiation Provided by Single-Cell Transcriptomics in the Chicken Embryo
